# SHC-mediated cascade:FGFR1

Organism: Homo sapiens
Source: miEAA, miRPathDB Reactome mature

microRNAs (16):
hsa-miR-140-5p, hsa-miR-152-3p, hsa-miR-200a-3p, hsa-miR-200b-3p, hsa-miR-27a-3p, hsa-miR-365a-3p, hsa-miR-429, hsa-miR-433-3p, hsa-miR-4632-3p, hsa-miR-4643, hsa-miR-503-5p, hsa-miR-543, hsa-miR-548b-3p, hsa-miR-622, hsa-miR-6716-5p, hsa-miR-7109-3p
